Organism: Drosophila melanogaster
Source: Alliance of Genome Resources disease annotations
Evidence codes: IEA electronic annotation

Associated genes (1):
- dlg1 (discs large 1): implicated via orthology, IEA based on DLG4 (Hsa)

Disease: autosomal dominant intellectual developmental disorder 62
An autosomal dominant intellectual developmental disorder that has material basis in caused by heterozygous mutation in the DLG4 gene on chromosome 17p13.
Identifier: DOID:0061035
Synonyms: autosomal dominant mental retardation 62; DLG4-RELATED SYNAPTOPATHY; intellectual developmental disorder 62; MRD62
Parent terms: is a autosomal dominant intellectual developmental disorder
